Organism: Homo sapiens
Source: Harmonizome dataset GO Molecular Function Annotations 2015
Set type: molecular function

Genes (834):
A2M, ABCE1, ABI1, ABR, ACAP1, ACAP2, ACAP3, ADAP1, ADAP2, ADRM1, AFAP1L2, AGAP1, AGAP11, AGAP2, AGAP3, AGAP4, AGAP5, AGAP6, AGAP7P, AGAP9, AGT, AHSA1, AHSA2P, AHSG, AKT1,
ALDH1A1, ALOX5AP, ALS2, ALS2CL, AMBP, ANGPT4, ANGPTL3, ANGPTL4, ANKLE2, ANKRD27, ANKRD54, ANOS1, ANP32E, ANXA1, ANXA2, ANXA3, ANXA4, ANXA5, APAF1, APBA3, APC, APLP2, APOA1, APOA2, APOA5,
APOC1, APOC2, APOC3, APOE, APOH, APP, ARAP1, ARAP2, ARAP3, ARFGAP1, ARFGAP2, ARFGAP3, ARFGEF1, ARHGAP1, ARHGAP10, ARHGAP11A, ARHGAP11B, ARHGAP12, ARHGAP15, ARHGAP17, ARHGAP18, ARHGAP19, ARHGAP20, ARHGAP21, ARHGAP22,
ARHGAP23, ARHGAP24, ARHGAP25, ARHGAP26, ARHGAP27, ARHGAP29, ARHGAP30, ARHGAP31, ARHGAP32, ARHGAP33, ARHGAP35, ARHGAP36, ARHGAP4, ARHGAP42, ARHGAP44, ARHGAP45, ARHGAP5, ARHGAP6, ARHGAP8, ARHGAP9, ARHGDIA, ARHGDIB, ARHGDIG, ARHGEF1, ARHGEF11,
ARHGEF12, ARHGEF15, ARHGEF19, ARHGEF6, ARL1, ARL2, ARL2BP, ARPP19, ARRB1, ASAP1, ASAP2, ASAP3, ATP1B1, ATP1B2, ATP1B3, ATP2B4, ATP5IF1, ATP6V1H, ATP7A, AVP, AXIN1, AXIN2, AZIN1, AZIN2, B3GAT3,
BAD, BCAS3, BCCIP, BCL10, BCL2L13, BCR, BEX3, BIRC2, BIRC3, BIRC5, BIRC6, BIRC7, BIRC8, BMP2, BMP2K, BNIP2, BRCC3, BST2, C3, C5, CAB39, CABIN1, CABP1, CAMK2N1, CAMK2N2,
CAPN3, CARD16, CARD17P, CARD18, CARD8, CASP1, CASP3, CASP8AP2, CASP9, CAST, CAV1, CCAR2, CCKBR, CCL3, CCL5, CCL8, CCND1, CCNE1, CCNE2, CCNH, CCNQ, CCNY, CD109, CD24, CD27,
CD46, CDC42EP2, CDC42SE1, CDK4, CDK5R1, CDK5R2, CDKN1A, CDKN1B, CDKN1C, CDKN2A, CDKN2B, CDKN2C, CDKN2D, CEP43, CFLAR, CHM, CHML, CHN1, CHN2, CHP1, CIB1, CISH, CKS1B, CKS2, CLPS,
CLPSL1, CLPSL2, CLPX, COL28A1, COL4A3, COL6A3, COL7A1, CPAMD8, CPEB2, CPN2, CRB2, CRIM1, CSN2, CSNK2B, CST1, CST11, CST2, CST3, CST4, CST5, CST6, CST7, CST8, CST9, CST9L,
CSTA, CSTB, CSTL1, CTSA, CTSC, CTSH, CXCL1, CXCL10, DAB2IP, DAOA, DAXX, DBF4, DBF4B, DBNL, DCP1B, DEPDC1, DEPDC1B, DEPDC5, DGKI, DGKZ, DLC1, DMPK, DNAJB1, DNAJB6, DNAJC1,
DNAJC10, DNAJC24, DNAJC3, DNMT3L, DOCK1, DOCK4, DPEP1, DPM2, DUS2, DUSP19, DYNLL1, EBAG9, ECT2, EGF, EGFR, EID1, EIF2AK2, EIF2B1, ELFN1, ELFN2, ELMOD1, ELMOD2, ELMOD3, ELP1, ELP3,
ELP4, ENSA, EPO, ERBB3, ERCC6, ERRFI1, ESR1, EVI5, EVI5L, FAF1, FAF2, FAM13A, FAM13B, FBLN1, FBXW7, FETUB, FGF13, FN1, FOXL2, FRS2, FURIN, GAPVD1, GARNL3, GAS6, GCHFR,
GCKR, GCLM, GDI1, GDI2, GHRL, GIT1, GIT2, GLMN, GM2A, GMFB, GMFG, GMIP, GNAQ, GPC3, GPRC5B, GPS1, GPS2, GPSM1, GPSM2, GPSM3, GREM1, GRM7, GRPEL1, GRPEL2, GRTP1,
GSTP1, GTF2F1, GTF3C4, GUCA1A, GUCA1B, GUCA1C, GUCA2A, GUCA2B, HACD3, HEXIM1, HEXIM2, HMSD, HRG, HSP90AA1, HSP90AB1, HSPB1, HSPB2, HSPBP1, HTR2B, HYAL2, IBTK, IGBP1, IGF2, IGFBP3, IL2,
INCA1, IPO5, IPO7, IQGAP1, IQGAP2, ITGB1BP1, ITIH1, ITIH2, ITIH3, ITIH4, ITIH5, ITIH6, ITSN1, JUN, KAT2B, KLF4, KNG1, KRIT1, LCN1, LEF1, LLGL1, LMTK2, LOC101060321, LOC101060376, LOC102723859,
LRCOL1, LRP6, LRRK2, LTC4S, LTF, LXN, MACROH2A1, MADD, MAL, MALT1, MAP2K1, MAP2K2, MAP3K5, MAPK8, MAPK8IP1, MAPK9, MARK2, MAT2B, MBIP, MGST2, MIA2, MMP14, MMP15, MMP16, MMP17,
MMP24, MOB1B, MT3, MTMR9, MYBPC3, MYO9A, MYO9B, NAIP, NCF4, NCK1, NCKAP1L, NCOR1, NF1, NGF, NHERF4, NKX3-1, NLRC4, NLRP1, NLRP12, NOD1, NOL3, NOTCH1, NOXA1, NOXO1, NPM1,
NPRL2, NPRL3, NRG1, NRG3, NSFL1C, NSMAF, OAZ1, OAZ2, OAZ3, OCRL, OGT, OPHN1, OPRPN, PAK2, PAPLN, PARK7, PARP16, PCNA, PCOLCE, PCOLCE2, PCP2, PCSK1N, PDC, PDCD5, PDE6D,
PDE6G, PDE6H, PDGFB, PDPK1, PEBP1, PFN1, PFN2, PGAM5, PHACTR1, PHACTR2, PHACTR3, PHACTR4, PI15, PI16, PI3, PIF1, PIK3CA, PIK3R1, PIK3R2, PIK3R3, PIK3R5, PIK3R6, PINK1, PINLYP, PINX1,
PITRM1, PKIA, PKIB, PKIG, PLAA, PLCB1, PLEKHG6, PLN, POT1, PPME1, PPP1R10, PPP1R11, PPP1R12A, PPP1R12B, PPP1R14A, PPP1R14B, PPP1R14C, PPP1R14D, PPP1R15A, PPP1R16B, PPP1R17, PPP1R1A, PPP1R1B, PPP1R1C, PPP1R2,
PPP1R26, PPP1R27, PPP1R35, PPP1R36, PPP1R37, PPP1R3B, PPP1R7, PPP1R8, PPP1R9B, PPP2R1A, PPP2R2A, PPP2R2B, PPP2R2C, PPP2R2D, PPP2R3A, PPP2R5A, PPP2R5B, PPP2R5C, PPP2R5D, PPP2R5E, PPP4R1, PPP4R2, PPP4R4, PRDX3, PRDX5,
PREX1, PREX2, PRKAG1, PRKAG2, PRKAR1A, PRKAR1B, PRKAR2A, PRKAR2B, PRKCD, PRKCE, PRKRA, PRKRIP1, PRLR, PROS1, PRPSAP1, PRPSAP2, PSAP, PSMD1, PSMD14, PSMD2, PSMD3, PSME1, PSME3, PSME4, PSMF1,
PTN, PTPA, PTTG1, PYCARD, PYGO2, R3HDML, RAB3A, RAB3GAP1, RAB3GAP2, RABEP1, RABEP2, RABGAP1, RABGAP1L, RACGAP1, RACK1, RALBP1, RALGAPA1, RALGAPA2, RALGAPB, RALGDS, RANBP1, RANGAP1, RAP1GAP, RAP1GAP2, RAP1GDS1,
RAPGEF2, RAPGEF3, RAPGEF4, RARA, RASA1, RASA2, RASA3, RASA4, RASA4B, RASAL1, RASAL2, RASAL3, RASGRP3, RCAN1, RCAN2, RCAN3, RCVRN, RECK, RENBP, RFC1, RGCC, RGN, RGS1, RGS10, RGS11,
RGS12, RGS13, RGS14, RGS16, RGS17, RGS18, RGS19, RGS2, RGS20, RGS21, RGS22, RGS3, RGS4, RGS5, RGS6, RGS7, RGS8, RGS9, RHOH, RIC8A, RIC8B, RIMS1, RIN1, RIN2, RIN3,
RINL, RNH1, RP2, RPS27L, RPS6KA1, RPS6KA3, RTKN, RUNDC3A, SAE1, SAG, SBF2, SCG5, SCGB1A1, SEPTIN2, SERPINA1, SERPINA10, SERPINA11, SERPINA12, SERPINA3, SERPINA4, SERPINA5, SERPINA6, SERPINA7, SERPINA9, SERPINB1,
SERPINB10, SERPINB11, SERPINB12, SERPINB13, SERPINB2, SERPINB3, SERPINB4, SERPINB5, SERPINB6, SERPINB7, SERPINB8, SERPINB9, SERPINC1, SERPIND1, SERPINE1, SERPINE2, SERPINE3, SERPINF1, SERPINF2, SERPING1, SERPINH1, SERPINI1, SERPINI2, SET, SFN,
SFRP2, SGSM2, SGSM3, SH3BGRL3, SH3BP1, SH3BP4, SH3BP5, SH3RF2, SHOC2, SIPA1, SIPA1L1, SIPA1L2, SIPA1L3, SKI, SLIT2, SLN, SLPI, SLX4, SMAP1, SMAP2, SNCA, SNCB, SOCS1, SOCS2, SOCS3,
SOCS4, SOCS5, SOCS6, SOCS7, SOS1, SPINK1, SPINK13, SPINK14, SPINK2, SPINK4, SPINK5, SPINK6, SPINK7, SPINK8, SPINK9, SPINT1, SPINT2, SPINT3, SPINT4, SPOCK1, SPOCK3, SPP2, SPRED1, SPRED2, SPRY2,
SRGAP1, SRGAP2, SRGAP3, SSPOP, STARD13, STARD8, STK11, STK3, STK4, STRADA, STX4, SYDE1, SYDE2, SYNGAP1, TAB1, TAOK3, TBC1D1, TBC1D10A, TBC1D10B, TBC1D10C, TBC1D12, TBC1D13, TBC1D14, TBC1D15, TBC1D16,
TBC1D17, TBC1D19, TBC1D2, TBC1D20, TBC1D21, TBC1D22A, TBC1D22B, TBC1D24, TBC1D25, TBC1D26, TBC1D2B, TBC1D30, TBC1D3H, TBC1D4, TBC1D5, TBC1D7, TBC1D8, TBC1D8B, TBC1D9, TBC1D9B, TBCD, TEFM, TESC, TFAP2B, TFPI,
TFPI2, THY1, TIAM2, TIMP1, TIMP2, TIMP3, TIMP4, TMBIM6, TNFAIP8, TNFSF14, TNK2, TOM1L1, TOR1AIP1, TOR1AIP2, TP53, TRIB1, TRIB2, TRIB3, TRIM23, TSC1, TSC2, TXNIP, UBA2, UBE2L3, UBXN2A,
UBXN2B, UCHL5, UCN, UGT1A1, UGT1A7, UGT1A8, UMODL1, URI1, USP14, USP6NL, VAV3, VCP, VIL1, VPS9D1, WAS, WASL, WBP11, WDTC1, WFDC1, WFDC10A, WFDC10B, WFDC12, WFDC13, WFDC2, WFDC3,
WFDC5, WFDC8, WFIKKN1, WFIKKN2, WNK1, WNT11, XIAP, YWHAG, ZEB2

Gene list: enzyme regulator activity
Binds to and modulates the activity of an enzyme. (Gene Ontology, GO_0030234)
Link: http://amigo.geneontology.org/amigo/term/GO:0030234
